Organism: Homo sapiens
Source: Enrichr library PFOCR Pathways 2023
Set type: genes read from a pathway figure of a published paper
Resource: https://pfocr.wikipathways.org/

Genes (9):
- ANGPT4 (angiopoietin 4)
- ARHGEF12 (Rho guanine nucleotide exchange factor 12)
- ARNT (aryl hydrocarbon receptor nuclear translocator)
- CREBBP (CREB binding lysine acetyltransferase)
- MISP (mitotic spindle positioning)
- MTOR (mechanistic target of rapamycin kinase)
- NOS3 (nitric oxide synthase 3)
- PTEN (phosphatase and tensin homolog)
- RHOA (ras homolog family member A)

Set: PMC5141361 F3
Study: PMC5141361
